Disease: Charcot-Marie-Tooth disease axonal type 2L
Species: Xenopus tropicalis
Database: Alliance of Genome Resources disease annotations
Description: A Charcot-Marie-Tooth disease type 2 that has material basis in mutation in the HSPB8 gene.
Identifier: DOID:0110174
Synonyms: autosomal dominant Charcot-Marie-Tooth disease type 2L; axonal Charcot-Marie-Tooth disease, autosomal dominant, type 2L; axonal Charcot-Marie-Tooth neuropathy, type 2L; Charcot-Marie-Tooth disease, type 2L; CMT2L
Parent terms: is a Charcot-Marie-Tooth disease type 2; is a autosomal dominant disease
Evidence codes: IEA electronic annotation

Associated genes (7):
- cryaa (crystallin alpha A): implicated via orthology, IEA based on Hsp67Bc (Dme)
- cryab (crystallin alpha B): implicated via orthology, IEA based on Hsp67Bc (Dme)
- hsp30d (heat shock protein 30d): implicated via orthology, IEA based on Hsp67Bc (Dme)
- hsp30e (heat shock protein 30E): implicated via orthology, IEA based on Hsp67Bc (Dme)
- hspb2 (heat shock protein family B (small) member 2): implicated via orthology, IEA based on Hsp67Bc (Dme)
- hspb8 (heat shock protein family B (small) member 8): implicated via orthology, IEA based on HSPB8 (Hsa)
- LOC100489058 (heat shock protein 30C): implicated via orthology, IEA based on Hsp67Bc (Dme)
